# cellular response to type I interferon

Organism: Mus musculus
Source: Gene Ontology annotations
Aspect: biological process
Evidence codes: IMP mutant phenotype

Any process that results in a change in state or activity of a cell (in terms of movement, secretion, enzyme production, gene expression, etc.) as a result of a type I interferon stimulus. Type I interferons include the interferon-alpha, beta, delta, episilon, zeta, kappa, tau, and omega gene families.

Genes annotated directly (1):
- Trex1 (three prime repair exonuclease 1): acts upstream of or within, IMP PMID:28835460

Further genes annotated to more specific terms (63):
- Cr2 (complement receptor 2)
- Cul3 (cullin 3)
- Cul4a (cullin 4A)
- Ddb1 (damage specific DNA binding protein 1)
- Eif4e2 (eukaryotic translation initiation factor 4E member 2)
- Gm13271 (predicted gene 13271)
- Gm13275 (predicted gene 13275)
- Gm13276 (predicted gene 13276)
- Gm13283 (predicted gene 13283)
- Gpr108 (G protein-coupled receptor 108)
- Hdac4 (histone deacetylase 4)
- Ifih1 (interferon induced with helicase C domain 1)
- Ifitm1 (interferon induced transmembrane protein 1)
- Ifitm2 (interferon induced transmembrane protein 2)
- Ifitm3 (interferon induced transmembrane protein 3)
- Ifitm6 (interferon induced transmembrane protein 6)
- Ifitm7 (interferon induced transmembrane protein 7)
- Ifna1 (interferon alpha 1)
- Ifna11 (interferon alpha 11)
- Ifna12 (interferon alpha 12)
- Ifna13 (interferon alpha 13)
- Ifna14 (interferon alpha 14)
- Ifna15 (interferon alpha 15)
- Ifna16 (interferon alpha 16)
- Ifna2 (interferon alpha 2)
- Ifna4 (interferon alpha 4)
- Ifna5 (interferon alpha 5)
- Ifna6 (interferon alpha 6)
- Ifna7 (interferon alpha 7)
- Ifna9 (interferon alpha 9)
- Ifnab (interferon alpha B)
- Ifnar1 (interferon (alpha and beta) receptor 1)
- Ifnar2 (interferon (alpha and beta) receptor 2)
- Ifnb1 (interferon beta 1, fibroblast)
- Ifne (interferon epsilon)
- Ifnk (interferon kappa)
- Ikbke (inhibitor of kappaB kinase epsilon)
- Irak1 (interleukin-1 receptor-associated kinase 1)
- Irf3 (interferon regulatory factor 3)
- Irf7 (interferon regulatory factor 7)
- Jak1 (Janus kinase 1)
- Morc3 (microrchidia 3)
- Myd88 (myeloid differentiation primary response gene 88)
- Oas1a (2'-5' oligoadenylate synthetase 1A)
- Oas1c (2'-5' oligoadenylate synthetase 1C)
- Oas1d (2'-5' oligoadenylate synthetase 1D)
- Oas1e (2'-5' oligoadenylate synthetase 1E)
- Oas1f (2'-5' oligoadenylate synthetase 1F)
- Oas1h (2'-5' oligoadenylate synthetase 1H)
- Oas2 (2'-5' oligoadenylate synthetase 2)
- Oas3 (2'-5' oligoadenylate synthetase 3)
- Oasl1 (2'-5' oligoadenylate synthetase-like 1)
- Oasl2 (2'-5' oligoadenylate synthetase-like 2)
- Rbx1 (ring-box 1)
- Sin3a (SIN3 transcription regulator family member A)
- Stat1 (signal transducer and activator of transcription 1)
- Stat2 (signal transducer and activator of transcription 2)
- Trim6 (tripartite motif-containing 6)
- Trim65 (tripartite motif-containing 65)
- Tyk2 (tyrosine kinase 2)
- Ube2k (ubiquitin-conjugating enzyme E2K)
- Ubr4 (ubiquitin protein ligase E3 component n-recognin 4)
- Zswim8 (zinc finger SWIM-type containing 8)

Identifier: GO:0071357
Synonyms: cellular response to type I IFN
Parent terms: is a response to type I interferon; is a cellular response to cytokine stimulus
Child terms with annotated genes: type I interferon-mediated signaling pathway (64)
